autosomal recessive limb-girdle muscular dystrophy type 2A
Danio rerio, Alliance of Genome Resources disease annotations

An autosomal recessive limb-girdle muscular dystrophy that has material basis in homozygous or compound heterozygous mutation in the gene encoding the proteolytic enzyme calpain-3 (CAPN3) on chromosome 15q15.

Identifier: DOID:0110275
Synonyms: autosomal recessive limb-girdle muscular dystrophy, 1; calpainopathy; Leyden-Moebius muscular dystrophy; LGMD2; LGMD2A; LGMDR1
Parent terms: is a autosomal recessive limb-girdle muscular dystrophy
Evidence codes: IEA electronic annotation

Associated genes (2):
- capn3a (calpain 3a, (p94)): implicated via orthology, IEA based on CAPN3 (Hsa), Capn3 (Mmu)
- capn3b (calpain 3b): implicated via orthology, IEA based on CAPN3 (Hsa), Capn3 (Mmu)
